# cfa-miR-8880

Organism: Canis lupus familiaris
Source: miRDB v6.0
Method: targets predicted by MirTarget, scored from 50 to 100; a score above 80 is most likely real

Predicted targets, score 80 to 90 (54):
- CHMP5 (charged multivesicular body protein 5)
- CASP10 (caspase 10)
- CSRP1 (cysteine and glycine rich protein 1)
- NSD3 (nuclear receptor binding SET domain protein 3)
- TMEM248 (transmembrane protein 248)
- OSBPL11 (oxysterol binding protein like 11)
- COX19 (cytochrome c oxidase assembly factor COX19)
- FOXJ1 (forkhead box J1)
- CIMIP1 (ciliary microtubule inner protein 1)
- LOC479600 (beta-catenin-interacting protein 1)
- NWD2 (NACHT and WD repeat domain containing 2)
- CYRIB (CYFIP related Rac1 interactor B)
- TTLL7 (tubulin tyrosine ligase like 7)
- TMEM65 (transmembrane protein 65)
- NFYB (nuclear transcription factor Y subunit beta)
- DIO1 (iodothyronine deiodinase 1)
- NCALD (neurocalcin delta)
- TMEM221 (transmembrane protein 221)
- TNKS2 (tankyrase 2)
- SLC26A9 (solute carrier family 26 member 9)
- SGCB (sarcoglycan beta)
- EFCAB11 (EF-hand calcium binding domain 11)
- FRK (fyn related Src family tyrosine kinase)
- CYRIA (CYFIP related Rac1 interactor A)
- PIK3CD (phosphatidylinositol-4,5-bisphosphate 3-kinase catalytic subunit delta)
- POP1 (POP1 homolog, ribonuclease P/MRP subunit)
- PTPN2 (protein tyrosine phosphatase non-receptor type 2)
- CCDC43 (coiled-coil domain containing 43)
- TMEM41B (transmembrane protein 41B)
- DNM1L (dynamin 1 like)
- DPYSL2 (dihydropyrimidinase like 2)
- KDM6A (lysine demethylase 6A)
- HMGB2 (high mobility group box 2)
- MARCHF6 (membrane associated ring-CH-type finger 6)
- CELSR2 (cadherin EGF LAG seven-pass G-type receptor 2)
- SLMAP (sarcolemma associated protein)
- RAMAC (RNA guanine-7 methyltransferase activating subunit)
- CHSY1 (chondroitin sulfate synthase 1)
- IPO7 (importin 7)
- PLEKHA1 (pleckstrin homology domain containing A1)
- HOOK1 (hook microtubule tethering protein 1)
- CRADD (CASP2 and RIPK1 domain containing adaptor with death domain)
- THAP10 (THAP domain containing 10)
- ITPRIPL2 (ITPRIP like 2)
- DAZAP2 (DAZ associated protein 2)
- CGN (cingulin)
- PYGO2 (pygopus family PHD finger 2)
- SIRAL1 (SIR2 antiphage like 1)
- SCAI (suppressor of cancer cell invasion)
- PLGRKT (plasminogen receptor with a C-terminal lysine)
- USP37 (ubiquitin specific peptidase 37)
- PPP2R5A (protein phosphatase 2 regulatory subunit B'alpha)
- PTK2B (protein tyrosine kinase 2 beta)
- ARK2N (arkadia (RNF111) N-terminal like PKA signaling regulator 2N)

Predicted targets, score 90 to 100 (15):
- RADX (RPA1 related single stranded DNA binding protein, X-linked)
- CD28 (CD28 molecule)
- CDK8 (cyclin dependent kinase 8)
- UBN2 (ubinuclein 2)
- CASTOR1 (cytosolic arginine sensor for mTORC1 subunit 1)
- ABHD18 (abhydrolase domain containing 18)
- FGF18 (fibroblast growth factor 18)
- EDEM3 (ER degradation enhancing alpha-mannosidase like protein 3)
- RLF (RLF zinc finger)
- API5 (apoptosis inhibitor 5)
- ZFAND6 (zinc finger AN1-type containing 6)
- STIM2 (stromal interaction molecule 2)
- VSIG10 (V-set and immunoglobulin domain containing 10)
- BNIP2 (BCL2 interacting protein 2)
- ELAVL2 (ELAV like RNA binding protein 2)

Transcript models since retired from RefSeq, score 80 or more (121):
XM_846955, XM_846985, XM_005641008, XM_005627937, XM_532288, XM_005626681, XM_538800, XM_014119676, XM_014122073, XM_014118552, XM_005627910, XM_005641005, XM_005627911, XM_005627837, XM_857300, XM_014111730, XM_014122066, XM_005620929, XM_005627912, XM_005630617, XM_005630618, XM_014122063, XM_005639720, XM_014122067, XM_005630616,
XM_014111732, XM_005626687, XM_014106444, XM_014115140, XM_005641007, XM_014122062, XM_005619661, XM_005627936, XM_014119673, XM_014110894, XM_005639721, XM_014122072, XM_005639722, XM_014122074, XM_014112481, XM_014117068, XM_014122059, XM_014111738, XM_005639668, XM_014117860, XM_014120132, XM_005619576, XM_014115137, XM_005629855, XM_005619659,
XM_014122060, XM_005618648, XM_005637186, XM_005619660, XM_014122788, XM_543825, XM_014119677, XM_014111729, XM_005629853, XM_003431802, XM_014113153, XM_005634136, XM_005624991, XM_005626679, XM_014107549, XM_014111217, XM_014110896, XM_014118665, XM_005627965, XM_014115768, XM_014111735, XM_014111734, XM_014112406, XM_005620508, XM_014110895,
XM_014119679, XM_005627966, XM_540977, XM_014112648, XM_014115598, XM_540360, XM_005626685, XM_014117864, XM_014120562, XM_843366, XM_014117859, XM_014111737, XM_005621930, XM_014110897, XM_014111736, XM_014119674, XM_014118647, XM_546764, XM_014115139, XM_003435461, XM_546476, XM_014118645, XM_014113138, XM_014111216, XM_014108662,
XM_005639723, XM_014122068, XM_536091, XM_005627964, XM_003431781, XM_014118646, XM_005639719, XM_005620507, XM_014117797, XM_014119513, XM_014122065, XM_014111218, XM_545643, XM_005641006, XM_005639335, XM_005641004, XM_014111728, XM_014115138, XM_014111731, XM_014111733, XM_014113359
